cellular response to hydroxyurea
Escherichia coli K-12, Gene Ontology annotations

Any process that results in a change in state or activity of a cell (in terms of movement, secretion, enzyme production, gene expression, etc.) as a result of a hydroxyurea stimulus.

Identifier: GO:0072711
Synonyms: cellular response to HU
Parent terms: is a response to hydroxyurea; is a cellular response to nitrogen compound
Aspect: biological process
Evidence codes: IEP expression pattern

Genes annotated directly (1):
- fhuE (ferric coprogen/ferric rhodotorulic acid outer membrane transporter): involved in, IEP PMID:20005847
